Organism: Gallus gallus
Source: miEAA, miRBase Chromosomes mature

microRNAs (2):
gga-miR-12289-3p, gga-miR-12289-5p

microRNA set: AADN04004587.1
